Disease: severe combined immunodeficiency due to DNA-PKcs deficiency
Species: Homo sapiens
Database: GenCC gene-disease validity submissions
Identifier: MONDO:0014423

Genes (1):
- PRKDC (protein kinase, DNA-activated, catalytic subunit): limited (autosomal recessive, Ambry Genetics); definitive (autosomal recessive, ClinGen) PMID:8524788 PMID:11489998; strong (autosomal recessive, Labcorp Genetics (formerly Invitae)) PMID:9122213 PMID:19075392; supportive (autosomal recessive, Orphanet) PMID:19823081; 1 more
